# TIGD1 (tigger transposable element derived 1)

Organism: Homo sapiens
Source: ChEA3 tissue library, innate immunity
Content: genes co-expressed with the factor in samples of this tissue

Co-expressed genes (300):
ERVW-1 CCDC125 B4GALNT2 CCDC144A RPAP2 ANKRD36BP2 RP11-124L9.2 ZNF519 CCDC144BP WHAMMP3 ZC3H11D ZNF37A MTRFR C4BPB ZNF493 AKR1B15 TRAPPC3L CYB5R5 ACSM2A AP000769.1 GADL1 SPTLC3 ASPA CFAP69 WDPCP
KCNV1 ADAM32 UNC80 NOPCHAP1 ANKRD36C PUS7L FAM228B GOLGA2P5 SHC4 RP11-226E21.4 CCDC169 LCLAT1 FBXO15 OLA1P3 XRCC2 POLR1HASP AL023806.1 MIPOL1 NEDD4 CCDC122 ADH4 WHAMMP2 DLEU1 FGF13 WTIP
DTWD1 ARHGAP28 CA5B KIR3DX1 PDE6A HTN1 CCDC30 EFHC1 FAM241A ZNF37BP CTD-2554C21.2 SPATA6L RP11-536C10.3 ANKRD36 EFCAB12 MDM4 ASTN2 ZNF471 EPPIN EYS CYP46A1 TEX9 SHISA9 KLRD1 FYB2
SCART1 KIAA2012 RP11-402K9.1 TMEM182 PRDM5 SMG1P7 SLC27A5 EFCAB6 HYKK KIAA1328 AP002962.1 AC008072.1 GALR1 DELEC1 MMS22L SHPRH MPV17L HMBOX1 RP11-551L14.4 VPS13B NXNL2 TMEM212 RDH16 LINC02898 ZNF814
GNRHR2 CDKL5 ZNF670-ZNF695 ATXN3 FAM47E FSIP2 HSD17B2 KIF6 TPH2 ZNF480 ABRAXAS1 C4orf36 ACSM2B ADGRF1 C12orf60 SLCO1A2 HELB SLC1A6 CTD-2311M21.2 SACK1F MORC4 KPNA5 ZNF429 ZNF121 BMS1P1
FRK ANKRD20A19P UGGT2 POLN NT5DC3 ZSCAN30 MBD5 CFAP221 DYNAP CHRM5 TMEM45A SULT1B1 TBCK CAPS2 ZNF562 CMSS1 CEP152 ABHD12B SMG1P3 GPALPP1 BRWD1 LRIG2 CCDC66 ZNF280D TPD52L1
NPAP1 ZNF557 INTS6 ABCA9 AGO3 CCDC171 PTPN3 ANKLE1 SERPINA10 ATP9B CTCFL CFAP54 GLB1L3 LHFPL5 ACSBG1 PHC3 POTEC RP11-749H20.3 PLA2G2C N4BP2L2 ATP10B ATP8B3 C8orf34 EFCAB5 RP11-526A4.1
EML6 RP11-307A17.2 LCOR SLC14A2 PDCD6IPP2 EFCAB3 GSTO2 ORC4 RP11-47I22.4 TBC1D32 USP8 SLC35D4 ARHGAP15 ZNF8 MSH5 MYCBP2 CYP27C1 RASEF RP11-111M22.2 CATSPER2 TPRXL HERC2P9 BIRC6 GYG2P1 CCDC91
YAF2 LRRC74B RP11-10O17.1 CFAP92 OPHN1 DNAH14 TOGARAM2 DRC8 FAR2P1 CYP3A5 MEIOC LDHAL6CP TFAP4 SEPTIN14 ZNF675 ICE2 FOXL2NB ANKRD44 C2orf81 CYSLTR1 KCNE4 RP11-252A24.2 RP11-455G16.1 SLC15A2 IGFL4
MYLK3 ABCC9 TAF8 ZNF440 TEX35 ZNF621 ZNF571 TMEM40 ASB4 DMAC2L RP5-1000K24.2 SLFN12L CCDC148 KATNAL2 MCF2L2 KIAA0825 MTO1 CHP2 ODF2L ZNF83 ELAPOR1 MGAT4C INPP5B C5orf63 RP11-386I23.1
IYD TUT4 NOS1 ZNF442 UHRF2P1 ZNF451 TSPAN10 TSEN2 TMC2 CTD-2026D20.3 SLC60A2 ABO RP11-632K20.7 PKD1L2 GSG1 SUZ12P1 GABPB2 CRYBB2P1 ARIH1 DCDC1 NUGGC CDK13 PIK3C3 ZNF518A C12orf76
CSPG4P12 ZNF365 ATM SCAND2P NAPG GOLGA8R SFT2D2 SMG1P1 ZNF383 ZNF774 MRPS17P1 ZNF587 CLN5 COL28A1 S100PBP HERC2P8 LRRC2 KMT2C ZNF549 LECT2 AC159540.14 CFAP107 EPB41L4A METTL8 ZNF490
